Organism: Homo sapiens
Source: Harmonizome dataset DISEASES Text-mining Gene-Disease Association Evidence Scores
Set type: disease
Association: gene-disease associations from automated text-mining of biomedical literature
Measurement: association by text-mining

Genes (26):
- CNR1 (cannabinoid receptor 1)
- ATP6V0B (ATPase H+ transporting V0 subunit b)
- AHSA1 (activator of HSP90 ATPase activity 1)
- SCP2 (sterol carrier protein 2)
- ACAP3 (ArfGAP with coiled-coil, ankyrin repeat and PH domains 3)
- NRG1 (neuregulin 1)
- SPSB1 (splA/ryanodine receptor domain and SOCS box containing 1)
- NGF (nerve growth factor)
- CHRNA3 (cholinergic receptor nicotinic alpha 3 subunit)
- CHRNA5 (cholinergic receptor nicotinic alpha 5 subunit)
- MEGF6 (multiple EGF like domains 6)
- SLC6A4 (solute carrier family 6 member 4)
- FAAH (fatty acid amide hydrolase)
- BDNF (brain derived neurotrophic factor)
- NME1-NME2 (NME1-NME2 readthrough)
- TPT1 (tumor protein, translationally-controlled 1)
- COMT (catechol-O-methyltransferase)
- PC (pyruvate carboxylase)
- DRD4 (dopamine receptor D4)
- NME2 (NME/NM23 nucleoside diphosphate kinase 2)
- GAD1 (glutamate decarboxylase 1)
- PVALB (parvalbumin)
- MAPK14 (mitogen-activated protein kinase 14)
- IGFBP1 (insulin like growth factor binding protein 1)
- ADCY2 (adenylate cyclase 2)
- CCK (cholecystokinin)

Gene list: cannabis abuse
A substance abuse that involves the recurring use of cannabis despite negative consequences. (Human Disease Ontology, DOID_9505)
